# Congenital infiltrating lipomatosis of the face

Organism: Homo sapiens
Source: Orphanet rare diseases and associated genes

A rare PIK3CA-related overgrowth syndrome characterized by congenital non-hereditary facial overgrowth due to post-zygotic activating mutations in the PIK3CA gene. It is unilateral and involves hypertrophy of both the soft and hard tissue structures on the affected side of the face, including hypertrophy of the facial bones, macroglossia, and proliferation of the parotid gland. Early eruption of the teeth is common.

Associated genes (1):
- PIK3CA (phosphatidylinositol-4,5-bisphosphate 3-kinase catalytic subunit alpha): disease-causing germline mutation(s), PMID:28846548

Identifier: ORPHA:583097
Parent terms: is a PIK3CA-related overgrowth spectrum disorder
